Set: MP_LETHALITY_DURING_FETAL_GROWTH_THROUGH_WEANING_COMPLETE_PENETRANCE
Species: Mus musculus
Database: MSigDB 2026.2.Mm, Mammalian Phenotype Ontology
Description: death of all organisms of a given genotype in a population between the completion of organogenesis and weaning age (Mus: E14 to approximately 3 weeks of age)
Exact source: MP:0011111

Members (1275):
Xrcc4 Gria2 Bsnd Bnc2 Stxbp1 Ahdc1 Eln Med31 Tcf21 Pik3r1 Ctbp2 Fbxo7 Cacnb1 Ascl1 Scrib Mideas Nell1 Nfe2l1 Mafb Dusp16 Serpinc1 Zc4h2 Cyp26b1 Rb1 Borcs5
Tlk2 Sfn Nags Podxl Hs2st1 Pomgnt2 Tnnt3 Kmt2c Fezf1 Ikbkb Hdac4 Smarcc2 Chat Cdk5rap3 Rere Agpat1 Lrp6 Syt13 Tab1 Gbe1 Cd247 Ntrk1 Ehbp1l1 Glrx3 Uncx
Ptch1 Nsd2 Scn2a Jak2 Tcea1 Dnaaf3 Bag3 Dync1h1 Foxc1 Gtf2h5 Fgfr1 Cxcr4 Nedd4 Rhot1 Apc Col1a1 Prkg1 Foxp2 Chrng Cnnm2 Sv2a Fubp1 Th Amotl1 Oat
Gm45837 Usp24 Nfat5 Dgat2 Grhl2 Tbx10 Mks1 Fkrp Ctnnb1 Bicc1 Vezf1 Mnt Nkx2-2 Maea Nipal4 Aldh5a1 Smg9 Disp1 Nfkbia Mocs1 Fgf9 Fen1 Kmt2a Nmnat2 Shh
Pds5a Ift172 Thap1 Nkx6-1 Ret Pitpna Pip5k1c Atg12 Neo1 Fras1 Scn8a Casz1 Adcy7 Abca12 Crb3 Pole3 Zfand5 Tbx15 Socs1 Gli2 Dnase2a Rbpms Dvl3 Specc1l Abca3
Oga Selenoi Proc Kat2a Tulp4 Map3k12 Phactr4 Slc39a8 Mast1 Avp Ciapin1 Lmf1 Vsx2 Lmna Sox6 Ednrb Kit Rdh10 Hexim1 Bpnt2 Cacna1s Amer1 Klf4 Pbx3 Nkx3-2
Col27a1 Nup98 Afg3l2 Gli3 Mcm4 Tacc3 Ccdc39 Pcsk5 Tk2 Otx2 Ripply2 Rasa3 Ripply3 Ssr1 Cfl2 Ache Ncoa6 Wnt5a Actn2 Nova1 Sufu Mllt3 Kcna2 Ebf3 Vkorc1
Chrna4 Cilk1 Ccp110 Qki Tbr1 Men1 Slk Clip3 Inpp4a Hoxa3 Ubc Zfpm2 Gfi1b Dpp9 Rraga E2f3 Nubp1 F2 L3mbtl2 Epor C1galt1c1 Hspa5 Skor2 Xirp2 Ror1
Gdf11 Ppm1l Bbip1 Rtl1 Fgfrl1 Polb Morrbid Slco2a1 Ntf3 Gphn Wdfy3 Ackr3 Trio Traf2 Erbb2 Rc3h1 Trp73 Cluap1 Hoxb4 Klf7 Chmp1a Fkbp10 Pts Calr Fgf8
Esrrg Kdm5a Myo5b Unc80 Dab1 Egln1 Prickle1 Kif7 Gabpa Megf8 Eif3h Lamb3 Gata1 Sp2 Barhl2 Hmgb1 Robo3 Kcnj10 Wnt9a Spta1 Itgb8 Hand2os1 Dcc Gnao1 Col4a2
Bmp4 Birc6 Sox18 Hdac8 Lss Atg16l1 Stxbp3 Kcnj13 Foxf1 Flnc Asl Setd5 Dlx6 Cep55 Snrk Clptm1 Zmpste24 Crebbp Tmod3 Meis1 Kitl Met Hhex Raf1 Ryr2
Tshz1 Slc2a2 Ank3 Ppme1 Scn4a Pds5b Mgat2 Elovl1 Perp Kdm6a Yy1 Erbb3 Scn9a Cask Tcf7l2 Rgmb Bmper Slc23a1 Wdr19 Gins3 Mab21l2 Kmt5b Cmtm7 Crls1 Ccdc65
Twist1 Fxr1 Gabrb3 Ggnbp2 Rigi Pdgfra Mmachc Mtf2 Wdpcp Pck1 Barx1 Ccn2 Pex11b Plvap Stk36 Gnas Otx1 Tshz3 Arg1 Myh6 Mbd5 Eya1 Neurog2 Chd2 Egr2
Mapk6 Mylpf Nedd4l Jarid2 Myh10 Gnasas1 Bdnf Asxl1 Hpdl Hmx3 Glra1 Tmem38b Gcn1 Vcan Chrna7 Wnt7b Slc12a5 Rhbdf1 Wnt4 Pak1ip1 Slc25a12 Srsf5 Spop Lifr Larp7
Bclaf1 Cyld Hey2 Crk Six1 Ski Dph1 Ttbk2 Fermt3 Fkbp8 Igf1r Aqp11 Kctd1 Med23 Fbln1 Grb2 Kifbp Atp1a2 Mapk14 Pbrm1 Six3 Wnt1 Arhgef7 Slc35a3 Vamp2
Ccdc47 Prox1 Elp2 Hnrnpa1 Wt1os Tcf4 Lpcat1 Crim1 L1cam Slc5a3 Csf1r Zic1 Mir205 Actc1 Cyp11a1 Ece1 Samd1 Ssr3 Gskip Cbx4 Ndn Sulf2 Acta1 Speg Cc2d1a
Scn1b Mn1 Gsc Flna Myl2 Ldb3 Sox11 Supt3 Nxn Mmut Fgf18 Nr5a1 Prkci Atg7 Elmo2 Unc79 Rabgef1 Usp14 Hs3st1 Fendrr Mnx1 Esrp1 Atp1a3 Kif5a Sbds
Katnb1 Scube1 Prdm12 Ybx1 Adam23 Lbx1 Igf2 Tmem94 Mthfd2 Pdgfb Sc5d Sox10 Pdx1 Plod2 Top2b Smarcd3 Col11a1 Dnmt3a Rictor Itga6 Zfp800 Runx1 Hnrnpa3 Carm1 Flt4
Cebpa Mesp2 Pcca Lmnb2 Pygo2 Naxd Maml1 Gba1 Gpc3 Tor1aip1 Ubr4 Zfx Dscam Musk Senp1 Gbx2 Sox5 Kmt2b Lrp2 Htt Osr1 Cdkn1c Tpt1 Dbt Glis3
Tmem231 Drc1 Eif2s1 Hat1 Ate1 Stat3 Ptf1a Nova2 Msx1 Sod2 Grem1 Caprin1 Camta1 Nr3c2 Slc27a4 Pou4f1 Otub1 Myocd Crlf1 Cacna1c Chd4 Krt5 Pros1 Alox12b Celsr1
Rce1 Dennd4c Kif1b Tnf Tbk1 Srsf10 Atp8a2 Sel1l Gfra1 Lgr5 Pth1r Ripk4 Prss8 Slc11a2 Cnga2 Trip11 Tfpi Mrtfb Dchs1 Phox2b Lef1 Picalm Myt1l Ttc7 Jun
Timmdc1 Foxi3 Wwox Myb Pax4 Stim1 Snap25 Xrcc2 Kdm6b Tgfbr3 Pax6 Atg3 Nbea Vps25 Pax2 Rab21 Gorab Wdr91 Gck Nfatc1 Dkk1 Slc19a1 Sox9 Ncor1 Polr3gl
Pex5 Styxl2 Gch1 Fermt1 Hectd1 Phf14 Ada Cdh5 Pptc7 Dicer1 Nrg1 Cys1 Tgfb1 Gnai2 Cyp26a1 Thoc1 Isl2 Bcl11a Washc2 Crkl Notch2 Irf2bp2 Gabbr1 Adamtsl2 Lox
Hand2 Grin1 Myog Hoxa1 Tulp3 Brd7 Gsx2 Utf1 Atg9a Ptpn6 Sirt1 Wiz Mapk8ip3 Spink1 Lrp1 Mmp14 Dhx35 Pou2f1 Sec23b Pknox1 Fgf10 Gab1 Psmf1 Tfap2a Tnni3
Adamts3 Lig4 Phox2a Crppa Fstl1 Tbx18 Mfn2 Tbx3 Tmem132a Lgi1 Adam17 Lamb2 Dhrs7b Pclo Zfp750 Scnn1a Fbxo45 Sim2 Atoh1 Dlx5 Zfp516 Pnn Lhx6 Calcrl Pitx1
Bmp10 Dll1 Ank2 Ago2 Casp3 Oca2 Wnt11 Foxf2 Scd2 Slc4a1 Hsd3b7 Ldha En1 Ptges3 Chd7 Edn2 Nuak1 Snapin Lhx4 Trp53 Tapt1 Nadk2 Plod3 Kcnc1 Bub1b
Neurog1 Gata4 Npnt Nf1 Acvr2b Chst11 Slc4a4 Fgfr2 Cers1 Acvr1 Cnn3 Fuz Zic2 Bmpr2 Ambra1 Hes7 Eif4e2 Krt10 Dok7 Slc18a3 Pkd1 Ep300 Ccn1 Ptk7 Bckdhb
Lhx1 Blm Cldn5 Hhip Itgb4 Lsr Hells Hadha Pthlh Tctn3 Sucla2 Jak1 Bloc1s2 Evc Ppp1r15b Alpl Stag1 Kcnt1 Klhl41 F3 Kcnq2 Hpgd Wfdc2 Ascl2 Tmem216
Casc3 Ilk Sar1b Inhba Ahi1 Gsk3b Rpgrip1l Cul7 Commd10 Gabrg2 Meis2 Smoc1 Ank1 Lamc2 Btbd7 Tlx3 Arx Itga9 Dhcr7 Nexn Kif21a Gpc6 Prdm16 Arnt2 Ighmbp2
Baz1b Xdh Atp7b Unc13a Alx1 Tcf7l1 Itga3 Rufy3 S1pr1 Pcdh10 Gak Syngap1 Tcf15 Foxj1 Zbtb7a Tcof1 Satb2 Fndc3b Sox4 Fzd3 Trim71 Plp1 Fus Intu Ednra
Sp3 Sin3b Irf6 Slc18a2 Nprl3 Foxc2 Fah Atp7a Aqp2 Col7a1 Ggcx Ntrk2 Traf6 Rfng Klf3 Edn3 Sp9 Col4a1 Krt1 Spi1 Celf2 Lrp4 Vcp Acan Jmjd6
Ins2 Stk11 Pkp1 Hikeshi Pex2 Aldh1a2 Dst L3mbtl3 Cnot4 Virma Rgs10 Prkab1 Scnn1b Emx2 Ube2l3 Shox2 Bicra Grin2b Itgav Pex13 Slc43a2 Chrd Pou2f2 Rcor1 Tcf12
Jup Mefv Pou3f2 Gja1 Kirrel1 Satb1 Ntrk3 Scn1a Adgrl2 Lrrc32 Psen1 Insr Pbx1 Keap1 Arl3 Ptbp2 Atp2a1 Hdac2 Klhl40 Foxd1 Zfp36l2 Lpl Cldn7 Card14 Mad2l1bp
Lztr1 Plxnd1 Ift140 Lin28a Prrx1 Trps1 Adcyap1 Pkd2 Nphs2 Magi2 Slc20a1 Rfx4 Fhip1a Krt14 Dbx1 Foxe1 Meg3 Myo5a Cit Ntn1 Myf6 Tgfb3 Tsc2 Mecom Slc2a1
Hhat Atp23 Lmnb1 Tbx2 Stac3 Gjb2 Atg101 Slc1a2 Txndc15 Atg13 Inpp5e Pikfyve Zeb1 Ppil1 Shmt2 Nr2f1 Epcam Evc2 Otud6b Shroom3 Cadps Adgra2 Rxra Kdm1a Syna
Syt1 Suco Lhx2 Auts2 Ccdc40 Dync2i2 Dnajc8 Sox2 Cluh Zfp423 Robo2 Eif4b Lmx1b Ccdc8 Phf21a Gmnc Ass1 Itgb1 Id2 Lpcat3 Sim1 Bcl11b Rspo2 Nkx2-1 Aldh1a3
Csnk1d Nfasc Hgf Rnaseh2b Sptan1 Trp63 Ren1 Dnm1 Rps27l Lig1 Nfib Anks6 Hlx Piezo1 Cdk5 Slc6a5 Mtf1 Grk2 Rnaseh2a Phc1 B9d1 Igf2r Slc23a2 Cdk13 Atf2
Col2a1 Epc1 Foxp1 Tcirg1 Ngly1 Sall1 Lmo4 Zbtb18 Tardbp Lama5 Ezh2 Cacna1a Eif2ak3 Vamp1 Dnaaf4 Hes1 Cldn1 Krt6b Madd Pou3f3 Fgfr3 Ror2 Kat6a Cep57 Lama3
Pcnt Vangl2 G3bp1 Cul3 Tyrp1 Morc3 Olig3 Cyp4f39 Myt1 Col25a1 Coq4 Irx1 Sepsecs Jph1 Cntn1 Runx2 Ryr1 Parva Agrn Ttl Efemp2 Igf1 Slfn14 Dhrs3 Zic5
Tgfb2 Ift27 Tor1a Zfhx4 Cxcl12 Angpt2 Lamc1 Arid1a Lfng Sestd1 Grhl3 Ift25 Phf6 Cftr Syk Insm1 Smg1 Rnf213 Vac14 Bin1 Wls Ezr Il6st Col1a2 Ncor2
Luzp1 Epas1 Snx27 Stra6 Thra Chst14 Neurod1 Dnmt3b Dyrk2 Cep135 Clcf1 Adam22 Elovl4 Arl8b Dlx2 Kras Nr3c1 Otp Morf4l1 Cfc1 Matr3 Edn1 Nup50 Creb5 Cbfb
Ube4b Rpl38 Avpr2 Gap43 Hydin Twsg1 Pitx2 Atmin Brd1 Dnttip1 Neurog3 Pafah1b1 Slc38a3 Mocs2 Ramp2 Chuk Creb3l2 Nlk Atp1b2 Kcnj2 Dis3l2 Socs7 Map1b Tpm2 mt-Rnr2
Mymk Pkdcc Plac1 Sting1 Epo Arfgef1 Map3k4 Robo1 Ly6e Pou3f1 Nosip Glce Cct2 Myf5 Sdr9c7 Dach1 Gigyf1 Mycbp2 Zfp503 Kidins220 Pigf Pcbp2 Xpnpep1 Ctnnbip1 Ltbp1
Slc17a6 Kmt2e Dmrt2 Mymx Sec24b Kif2a Neb Fat1 Plec Tfap2b Ercc1 Nek9 Ranbp1 Pkd1l1 Nr4a2 Cdsn Olig2 Elavl1 Tgm1 Ilf3 Vegfc Adk Zfp871 Ctcf Stk40
Dnm2 Tyr Nrbp1 Pdgfc Bag6 Palld Tmem98 Lhx5 Clec1b Aloxe3 Atp6v0a1 Slc35d1 Klf2 Fbxw7 Pam Arih2 Cr1l Rora Cntfr Kif14 Gne Grid2 Cers3 Gatad2b Npm1
Vegfa Borcs7 Nabp2 Jag2 Mycn Casr Sftpa1 Thap11 Stx1b Slc32a1 Rela Flvcr2 Krt6a Rcn3 Egfr Fosl2 Traf3 Rarres1 Hesx1 Ifitm5 Klf1 Ihh Pax8 Rnf4 Clp1
Hap1 Mia3 Spink5 St14 Fst Spag17 Kdf1 Gad1 Adcy3 Smn1 Arhgap5 Snrpn Adarb1 F10 Cyfip2 Foxa1 Ptger4 Slc6a9 Atg5 Synj1 Adm Arhgap35 Znrf3 Dgkd Gpatch1
Osr2 Ripk1 Gls Tbc1d24 Gk Drgx Ywhae Gars1 Slc13a4 Fbn1 Sp8 Sp7 Tubb3 Pdpn Trf Tie1 Ndst1 Ano1 Sppl3 Celsr3 Man1a2 Gt(ROSA)26Sor Hacd2 Eya4 Gdnf
Hecw2 Ecel1 Kif1a Acvr2a Sptbn1 Rb1cc1 Gga2 Apaf1 Inppl1 Wt1 Zswim8 Pax9 Tbx1 Dlg1 Nppc Six2 Spin1 Bap1 Slc7a1 Safb Cst6 Flvcr1 Mosmo F5 Fbxo11
Foxg1 Slc17a5 Efnb2 Runx3 Nalcn Myh11 Hs6st1 Carnmt1 Rapsn Arl6 Sema4c Myl9 Hic1 Rpl10a Cited2 Nodal Dhfr Cps1 Pdpk1 Ikzf1 Spen Fes Nphs1 Fat4 Tctn1
Maf Pnpla1 Bmp7 Arid1b C1galt1 Lgr4 Orai1 Nlrp3 Pot1b Loxl3 Slc12a1 Trp53bp2 Hoxa2 Pax3 Tnrc6c Llgl1 Itpa Hoxa13 Nog Foxp3 Fshr Sall3 Foxm1 Ercc5 Gsn
